Gene set: Cardiac Progenitor cell:Embryonic Stem Cell
Species: Homo sapiens
Database: Enrichr library CellMarker Augmented 2021
Set type: marker genes of a cell type
Resource: http://biocc.hrbmu.edu.cn/CellMarker/

Genes (100):
- A2M (alpha-2-macroglobulin)
- ABCA1 (ATP binding cassette subfamily A member 1)
- ADGRL4 (adhesion G protein-coupled receptor L4)
- ALCAM (activated leukocyte cell adhesion molecule)
- APP (amyloid beta precursor protein)
- ARHGAP24 (Rho GTPase activating protein 24)
- ARHGAP31 (Rho GTPase activating protein 31)
- ARHGEF10L (Rho guanine nucleotide exchange factor 10 like)
- ARHGEF40 (Rho guanine nucleotide exchange factor 40)
- BGN (biglycan)
- C1QTNF5 (C1q and TNF related 5)
- C1R (complement C1r)
- C1S (complement C1s)
- CCDC149 (coiled-coil domain containing 149)
- CCL2 (C-C motif chemokine ligand 2)
- CDH11 (cadherin 11)
- CDK14 (cyclin dependent kinase 14)
- COL4A1 (collagen type IV alpha 1 chain)
- COL8A2 (collagen type VIII alpha 2 chain)
- CSF1 (colony stimulating factor 1)
- CST3 (cystatin C)
- CTSB (cathepsin B)
- CTSO (cathepsin O)
- CXCL12 (C-X-C motif chemokine ligand 12)
- CYP27A1 (cytochrome P450 family 27 subfamily A member 1)
- DAB2 (DAB adaptor protein 2)
- DKK3 (dickkopf Wnt signaling pathway inhibitor 3)
- DOCK4 (dedicator of cytokinesis 4)
- DPYSL3 (dihydropyrimidinase like 3)
- EMP1 (epithelial membrane protein 1)
- ENPP2 (ectonucleotide pyrophosphatase/phosphodiesterase 2)
- FAM20C (FAM20C golgi associated secretory pathway kinase)
- FAP (fibroblast activation protein alpha)
- FIBIN (fin bud initiation factor homolog)
- FN1 (fibronectin 1)
- FSTL1 (follistatin like 1)
- GLIS3 (GLIS family zinc finger 3)
- GPNMB (glycoprotein nmb)
- GSN (gelsolin)
- HTRA1 (HtrA serine peptidase 1)
- IGFBP7 (insulin like growth factor binding protein 7)
- IL13RA1 (interleukin 13 receptor subunit alpha 1)
- IL1R1 (interleukin 1 receptor type 1)
- INHBA (inhibin subunit beta A)
- JAG1 (jagged canonical Notch ligand 1)
- KCNMA1 (potassium calcium-activated channel subfamily M alpha 1)
- KCTD12 (potassium channel tetramerization domain containing 12)
- LPAR1 (lysophosphatidic acid receptor 1)
- LRP1 (LDL receptor related protein 1)
- LTBP2 (latent transforming growth factor beta binding protein 2)
- LUM (lumican)
- MARCKS (myristoylated alanine rich protein kinase C substrate)
- MGLL (monoglyceride lipase)
- MMP14 (matrix metallopeptidase 14)
- MMP2 (matrix metallopeptidase 2)
- MRAS (muscle RAS oncogene homolog)
- MYOF (myoferlin)
- NID1 (nidogen 1)
- NRP1 (neuropilin 1)
- NRP2 (neuropilin 2)
- OLFML2B (olfactomedin like 2B)
- OLFML3 (olfactomedin like 3)
- PCDHGC3 (protocadherin gamma subfamily C, 3)
- PDCD1LG2 (programmed cell death 1 ligand 2)
- PDGFC (platelet derived growth factor C)
- PDGFRA (platelet derived growth factor receptor alpha)
- PDGFRB (platelet derived growth factor receptor beta)
- PEA15 (proliferation and apoptosis adaptor protein 15)
- PID1 (phosphotyrosine interaction domain containing 1)
- PLPP3 (phospholipid phosphatase 3)
- PLSCR4 (phospholipid scramblase 4)
- POSTN (periostin)
- PRICKLE2 (prickle planar cell polarity protein 2)
- PXDC1 (PX domain containing 1)
- RASSF4 (Ras association domain family member 4)
- RGL1 (ral guanine nucleotide dissociation stimulator like 1)
- RIN2 (Ras and Rab interactor 2)
- RPS6KA2 (ribosomal protein S6 kinase A2)
- SASH1 (SAM and SH3 domain containing 1)
- SCARB2 (scavenger receptor class B member 2)
- SDC2 (syndecan 2)
- SEC16B (SEC16 homolog B, endoplasmic reticulum export factor)
- SERPING1 (serpin family G member 1)
- SIRPA (signal regulatory protein alpha)
- SPARC (secreted protein acidic and cysteine rich)
- SPP1 (secreted phosphoprotein 1)
- SRPX2 (sushi repeat containing protein X-linked 2)
- SSPN (sarcospan)
- STARD13 (StAR related lipid transfer domain containing 13)
- SYNPO (synaptopodin)
- TBC1D9 (TBC1 domain family member 9)
- TCN2 (transcobalamin 2)
- TGFBI (transforming growth factor beta induced)
- THBS2 (thrombospondin 2)
- TIMP2 (TIMP metallopeptidase inhibitor 2)
- TNS1 (tensin 1)
- TNS3 (tensin 3)
- VCAM1 (vascular cell adhesion molecule 1)
- VCAN (versican)
- WLS (Wnt ligand secretion mediator)
